Organism: Homo sapiens
Source: GTRD 20.06
Method: at least one ChIP-seq meta-cluster of the factor in the promoter, -1000 to +100 bp from the transcription start site

Bound genes (294):
ANKRD13C-DT, ZCCHC9, TUBB2B, ENSG00000251445, ENSG00000275294, MSL2, POGZ, PGGT1B, PPP6R1, B9D1, GIN1, ENSG00000215067, HNRNPD, SNRPA, ENSG00000260927, RCOR1, CTNNB1, HMG20A, AIG1, ZNF280D, TCF12, RBAK, HSPA8, SLX4IP, HMGA1,
DNAJB4, H3C7, AGR2, DPH5, TRIM33, AC012313.7, CFAP70, ENSG00000265818, TSPAN31, PHC3, MTF2, KIF22, CDCA2, VSNL1, EIF4A2, CYP51A1, RAD1, MCUB, EEF1E1, CEP57L1, ITPR1, HEXIM2, DPH5-DT, DENND2B, NRDC,
PEAK1, GFI1B, BDNF-AS, AL158835.2, KDM5D, ATXN7L3B, MROH8, ENSG00000248050, PDE4D, AJUBA, ABCF2, ALG1, CEP95, RPL21, RELCH, LOC105378482, AC092171.4, MVK, AC103591.3, SYAP1, NDUFAF1, ANKRD13C, AKIP1, CCNI, FUS,
HSP90AB1, SYBU, ENSG00000273345, FBXO34, ENSG00000224505, SP110, RAB6C-AS1, MIR17HG, MKKS, ENSG00000120709, STYX, RBAK-RBAKDN, TNPO1, ENSG00000280161, BRIX1, PKM, NEMF, PIK3C2B, TSC1, AC010761.2, SH3BGRL3, GCA, PNISR, INTS13, FOXJ3,
FAM32A, RN7SL706P, ACP6, POLR1G, LIN7C, ATXN2L, LRP6, OGT, NAPA, MDH1, ATAD2, PARPBP, TMEM134, EIF2B5, H2BC9, DHX40, AC034102.3, UBP1, NAB2, U2AF2, UBE2B, TSC22D2, IST1, MRPS28, SESN1,
ZFP1, ENSG00000258457, SMIM14, UBASH3B, MAPK7, NUP37, KDM3A, C14orf119, ENSG00000258704, GABPB2, ARHGEF12, AP1G1, HAUS2, ARHGEF28, FUT8, AATF, MIR5188, SLC19A2, LLGL2, AC131235.3, ENSG00000272677, PAFAH2, PMP22, PSMB7, UBC,
PIGN, ZNF860, AC098934.4, ZWINT, LCLAT1, CASP4, LYRM7, WDPCP, STPG2, ZNF219, EHF, TRAF4, NEAT1, LRPPRC, SOX14, MEF2A, ENSG00000278050, AL645941.3, AC098850.2, LEMD1, RPS26, MALAT1, LSG1, BAG6, TKFC,
C19orf48P, CFAP20, SMIM13, CLTC, SPICE1, SDF2L1, ANAPC7, KCTD9, AC073263.2, ENSG00000228288, ENSG00000275198, OSBPL10, MMAB, RBL1, DDX5, LRRC57, ZNF335, AC009097.4, ENSG00000273269, CDK13, PHKBP1, PTEN, ZKSCAN2, MTHFD2, ENTPD1-AS1,
CNTD1, RPL4, COASY, RNF213-AS1, AC091271.1, NEMP1, ENSG00000259826, TNRC18, EDRF1-DT, RFC1, ENSG00000259132, MPV17L2, RPS8, CLTCL1, PHF14, AC093503.1, ENSG00000273234, AC145285.3, LINC02453, RABIF, ENSG00000263917, RNF43, AL592166.1, NUP58, ZNF678,
AL592295.4, VAV3, UBB, Z98752.4, FOXN2, CDC42SE1, COX6C, MGAT1, UBAP1, MCM7, TOB2, CALM2, ACTMAP, SATB2, ZC3H6, SAXO2, CALM3, DDX50, GPALPP1, SPDL1, PSMA3, ZNF518A, TYRP1, SNORD46, SRP54,
RPS27L, PPP1R13L, CDC25C, RBM22, CFAP418, DDB1, EPS8, ENDOV, SNX24, B4GALT7, GSK3B, CKMT2-AS1, LINC02983, DLGAP1-AS6, CDKL3, LOC101927609, PSMG4, GPATCH8, RNY4, DNAH6, ZNF446, RPN2, POLH, RNASEK-C17orf49, TSSC4,
MCCC2, AC114271.1, CREB1, RNASEK, ZNF821, AC092944.1, DLST, EFL1, RAVER1, OGDH, RFFL, CDC27, RBM47, EML2, PCM1, ENSG00000278144, UNC93B1, STK40, ZWILCH

Factor: ZNF236 (zinc finger protein 236)
